MP_DECREASED_NEURONAL_STEM_CELL_SELF_RENEWAL
Mus musculus, MSigDB 2026.2.Mm, Mammalian Phenotype Ontology

a decreased rate in the process by which stem cells divide and proliferate to make more stem cells, perpetuating an decrease in the stem cell pool; self-renewal is division with maintenance of the undifferentiated state

Exact source: MP:0012207

Members (9):
Trim71 Vcp Dnmt1 Ptprt Igf2bp1 Eid1 Col1a1 Supt16 Mir582
